# trunk neural crest cell

Organism: Danio rerio
Source: FishEnrichr library Phenotype GeneRIF Predicted zscore
Set type: genes predicted for the term from their co-expression with genes already linked to it

Genes (98):
- ackr3b (atypical chemokine receptor 3b)
- adgra2 (adhesion G protein-coupled receptor A2)
- ajuba (ajuba LIM protein)
- akt2 (AKT serine/threonine kinase 2)
- angptl2b (angiopoietin like 2b)
- boc (BOC cell adhesion associated, oncogene regulated)
- cav1 (caveolin 1)
- cav3 (caveolin 3)
- cdh2 (cadherin 2, type 1, N-cadherin (neuronal))
- cdon (cell adhesion associated, oncogene regulated)
- cemip2 (cell migration inducing hyaluronidase 2)
- cnn2 (calponin 2)
- col12a1b (collagen, type XII, alpha 1b)
- col18a1a (collagen type XVIII alpha 1 chain a)
- col1a1a (collagen, type I, alpha 1a)
- col1a1b (collagen, type I, alpha 1b)
- col4a5 (collagen type IV alpha 5 chain)
- col4a6 (collagen, type IV, alpha 6)
- creb3l2 (cAMP responsive element binding protein 3 like 2)
- cxcl12b (C-X-C motif chemokine ligand 12b)
- dusp6 (dual specificity phosphatase 6)
- epha4a (eph receptor A4a)
- ephb4b (eph receptor B4b)
- fbn3 (fibrillin 3)
- fgfr2 (fibroblast growth factor receptor 2)
- flncb (filamin C, gamma b (actin binding protein 280))
- fn1a (fibronectin 1a)
- foxc1a (forkhead box C1a)
- foxc1b (forkhead box C1b)
- fras1 (Fraser extracellular matrix complex subunit 1)
- frem1b (Fras1 related extracellular matrix 1b)
- frem3 (Fras1 related extracellular matrix 3)
- fzd2 (frizzled class receptor 2)
- fzd7a (frizzled class receptor 7a)
- gas6 (growth arrest specific 6)
- gli1 (GLI family zinc finger 1)
- gli2a (GLI family zinc finger 2a)
- gli2b (GLI family zinc finger 2b)
- gpc4 (glypican 4)
- hapln1a (hyaluronan and proteoglycan link protein 1a)
- hmcn2 (hemicentin 2)
- hoxd4a (homeobox D4a)
- igf2bp1 (insulin like growth factor 2 mRNA binding protein 1)
- isl2a (ISL LIM homeobox 2a)
- itga8 (integrin subunit alpha 8)
- itgav (integrin subunit alpha V)
- itgb1a (integrin subunit beta 1a)
- jag1b (jagged canonical Notch ligand 1b)
- jam3b (junctional adhesion molecule 3b)
- lama5 (laminin subunit alpha 5)
- lamb1a (laminin subunit beta 1a)
- lfng (LFNG O-fucosylpeptide 3-beta-N-acetylglucosaminyltransferase)
- loxl3b (lysyl oxidase like 3b)
- lrp5 (low density lipoprotein receptor-related protein 5)
- lum (lumican)
- mdka (midkine a)
- meis1b (Meis homeobox 1 b)
- meis3 (myeloid ecotropic viral integration site 3)
- mmp14a (matrix metallopeptidase 14a (membrane-inserted))
- mmp14b (matrix metallopeptidase 14b (membrane-inserted))
- mmp15a (matrix metallopeptidase 15a)
- mmp15b (matrix metallopeptidase 15b)
- mmp2 (matrix metallopeptidase 2)
- myh10 (myosin, heavy chain 10, non-muscle)
- myo1b (myosin IB)
- naca (nascent polypeptide associated complex subunit alpha)
- net1 (neuroepithelial cell transforming 1)
- notch3 (notch receptor 3)
- nr2f1a (nuclear receptor subfamily 2, group F, member 1a)
- ntn2 (netrin 2)
- pcdh18b (protocadherin 18b)
- pdgfra (platelet-derived growth factor receptor, alpha polypeptide)
- pkd2 (polycystic kidney disease 2)
- plod1a (procollagen-lysine, 2-oxoglutarate 5-dioxygenase 1a)
- ptch2 (patched 2)
- rock2a (rho-associated, coiled-coil containing protein kinase 2a)
- rpl5a (ribosomal protein L5a)
- s1pr1 (sphingosine-1-phosphate receptor 1)
- sdc2 (syndecan 2)
- serpinh1b (serpin peptidase inhibitor, clade H (heat shock protein 47), member 1b)
- slit3 (slit homolog 3 (Drosophila))
- smad1 (SMAD family member 1)
- smyd1b (SET and MYND domain containing 1b)
- smyhc1 (slow myosin heavy chain 1)
- sox5 (SRY-box transcription factor 5)
- sox9a (SRY-box transcription factor 9a)
- sparc (secreted protein, acidic, cysteine-rich (osteonectin))
- tbx2b (T-box transcription factor 2b)
- tfap2a (transcription factor AP-2 alpha)
- tgfb3 (transforming growth factor, beta 3)
- vclb (vinculin b)
- vgll4b (vestigial-like family member 4b)
- wls (Wnt ligand secretion mediator)
- wnt5b (wingless-type MMTV integration site family, member 5b)
- yap1 (Yes1 associated transcriptional regulator)
- zbtb16a (zinc finger and BTB domain containing 16a)
- zeb1b (zinc finger E-box binding homeobox 1b)
- znf503 (zinc finger protein 503)
